Organism: Danio rerio
Source: FishEnrichr library GO Biological Process 2018
Set type: genes annotated to a Gene Ontology biological process

Genes (53):
ache, alcama, atp8a2, atxn7, birc5a, birc5b, ccsapa, ccsapb, cdh23, cdk5r1b, cnot8, foxg1a, foxn4, gdf3, gli1, gli2a, gli2b, id1, id3, id4, kif3b, lmx1ba, lmx1bb, LOC568110, manf,
mapk8b, nr4a2a, otpa, otpb, pbx4, pcdh15a, pnpla6, prmt8b, si:dkey-237h12, skib, skor2, slc16a2, smo, sox19a, sox19b, sox1a, sox1b, sox21a, sox21b, vsx1, washc5, wnt11, wnt6a, wnt6b, wnt7ba,
wnt7bb, wnt9a, wnt9b

Gene set: casp3b
